lens pit
Mus musculus, Alliance of Genome Resources curated wild-type expression

Identifier: EMAPA:16799
Parent terms: is a lens primordium; part of eye
Aspect: anatomical structure

Genes expressed here (121):
- Mycn (Mycn proto-oncogene, bHLH transcription factor): (TS17, RNA in situ) PMID:8404543
- Gba1 (glucosylceramidase beta 1): (TS16, RNA in situ) PMID:11749048
- Ctnnd1 (catenin delta 1): (TS17, immunohistochemistry) PMID:25038041
- Meis1 (Meis homeobox 1): (TS16, RNA in situ) PMID:15618518
- Wnt8b (WNT family member 8B): (TS17, RNA in situ) PMID:15053977
- Tle3 (transducin-like enhancer of split 3): (TS16, RNA in situ) PMID:8989517
- Pitx3 (paired-like homeodomain transcription factor 3): (TS18, RNA in situ) PMID:10861284; (TS16, RNA in situ) PMID:10861284; 3 more
- Prox1 (prospero homeobox 1): (TS16, RNA in situ) PMID:15618518; (TS17, RNA in situ) PMID:15618518; 2 more
- Mafb (MAF bZIP transcription factor B): (TS17, RNA in situ) PMID:15618518
- Wnt7b (WNT family member 7B): (TS17, RNA in situ) PMID:15053977
- Fzd7 (frizzled class receptor 7): (TS17, RT-PCR) PMID:17213798
- Nsun3 (NOL1/NOP2/Sun domain family member 3): (TS17, RNA in situ) PMID:23816522
- Or52e19b (olfactory receptor family 52 subfamily E member 19B): (TS17, immunohistochemistry) PMID:26116001
- Sfrp2 (secreted frizzled-related protein 2): (TS17, RNA in situ) PMID:9739103
- Nsun2 (NOL1/NOP2/Sun domain family member 2): (TS17, RNA in situ) PMID:23816522
- Bcl9l (B cell CLL/lymphoma 9-like): (TS17, immunohistochemistry) PMID:25184676
- Etv4 (ets variant 4): (TS17, RNA in situ) PMID:9285689
- Jag1 (jagged 1): (TS16, immunohistochemistry) PMID:19389370; (TS16, RNA in situ) PMID:19389370; 1 more
- Six3 (sine oculis-related homeobox 3): (TS17, immunohistochemistry) PMID:16024294; (TS17, RNA in situ) PMID:17140559; 1 more
- Rap1b (RAS related protein 1b): (TS17, immunohistochemistry) PMID:26212757
- Nsun4 (NOL1/NOP2/Sun domain family, member 4): (TS17, RNA in situ) PMID:23816522
- Gtf2ird1 (general transcription factor II I repeat domain-containing 1): (TS17, immunohistochemistry) PMID:12971990
- Pou2f1 (POU domain, class 2, transcription factor 1): (TS17, immunohistochemistry) PMID:17140559
- Yap1 (yes-associated protein 1): (TS17, immunohistochemistry) PMID:24462371
- Cryaa (crystallin, alpha A): (TS18, RNA in situ) PMID:11714669; (TS17, immunohistochemistry) PMID:11493524
- Dag1 (dystroglycan 1): (TS17, immunohistochemistry) PMID:17676646
- Olfml3 (olfactomedin-like 3): (TS17, knock-in reporter) PMID:16172977
- Nes (nestin): (TS16, RNA in situ) PMID:10842089; (TS17, immunohistochemistry) PMID:10842089
- Fzd4 (frizzled class receptor 4): (TS17, RT-PCR) PMID:17213798
- Map3k5 (mitogen-activated protein kinase kinase kinase 5): (TS17, RNA in situ) PMID:17602894
- Nid1 (nidogen 1): (TS16, RNA in situ) PMID:1725162; (TS16, immunohistochemistry) PMID:1725162; 1 more
- Cyp26a1 (cytochrome P450, family 26, subfamily a, polypeptide 1): (TS17, RNA in situ) PMID:10354487
- Shroom3 (shroom family member 3): (TS17, immunohistochemistry) PMID:25038041
- Gpc4 (glypican 4): (TS17, RNA in situ) PMID:15830372
- Dmd (dystrophin, muscular dystrophy): (TS17, knock-in reporter) PMID:9626497
- Gad2 (glutamic acid decarboxylase 2): (TS17, immunohistochemistry) PMID:17969168
- Cttn (cortactin): (TS17, immunohistochemistry) PMID:22021442
- Slit2 (slit guidance ligand 2): (TS17, RNA in situ) PMID:10349621
- Lamc1 (laminin, gamma 1): (TS16, RNA in situ) PMID:1725162; (TS17, RNA in situ) PMID:1725162
- Plat (plasminogen activator, tissue): (TS17, immunohistochemistry) PMID:15978259
- Palm (paralemmin): (TS17, immunohistochemistry) PMID:15969763
- Cdh2 (cadherin 2): (TS17, RNA in situ) PMID:12126948; (TS16, immunohistochemistry) PMID:11076764
- Aldh1a1 (aldehyde dehydrogenase family 1, subfamily A1): (TS17, immunohistochemistry) PMID:1425331
- Igfbp7 (insulin-like growth factor binding protein 7): (TS17, RT-PCR) PMID:17213798
- Glis3 (GLIS family zinc finger 3): (TS17, RNA in situ) PMID:14500813
- Lama1 (laminin, alpha 1): (TS17, immunohistochemistry) PMID:17676646; (TS16, RNA in situ) PMID:1725162; 1 more
- Rora (RAR-related orphan receptor alpha): (TS17, RNA in situ) PMID:15618518
- Ccnb1 (cyclin B1): (TS17, RT-PCR) PMID:17213798
- Ralb (Ras like proto-oncogene B): (TS17, RNA in situ) PMID:11025226
- Alk (anaplastic lymphoma kinase): (TS17, immunohistochemistry) PMID:16458083
- Foxo1 (forkhead box O1): (TS17, knock-in reporter) PMID:21397048
- Klf6 (Kruppel-like transcription factor 6): (TS17, immunohistochemistry) PMID:15557439; (TS17, RNA in situ) PMID:15557439
- Etv1 (ets variant 1): (TS16, RNA in situ) PMID:15618518; (TS17, RNA in situ) PMID:15618518; 1 more
- Etv5 (ets variant 5): (TS16, RNA in situ) PMID:15618518; (TS17, RNA in situ) PMID:15618518; 1 more
- Ep300 (E1A binding protein p300): (TS17, immunohistochemistry) PMID:17467007
- Baz2a (bromodomain adjacent to zinc finger domain, 2A): (TS17, RNA in situ) PMID:15618518
- Sp1 (trans-acting transcription factor 1): (TS17, immunohistochemistry) PMID:16249485; (TS17, RNA in situ) PMID:16249485
- Fn1 (fibronectin 1): (TS17, immunohistochemistry) PMID:8937746
- Gpr161 (G protein-coupled receptor 161): (TS17, RNA in situ) PMID:18250320
- Msx2 (msh homeobox 2): (TS17, RNA in situ) PMID:1682128
- Stra6 (stimulated by retinoic acid gene 6): (TS17, RNA in situ) PMID:9203140
- Nsun7 (NOL1/NOP2/Sun domain family, member 7): (TS17, RNA in situ) PMID:23816522
- Dach2 (dachshund family transcription factor 2): (TS17, RNA in situ) PMID:11287190
- Rala (Ras like proto-oncogene A): (TS17, RNA in situ) PMID:11025226
- Sgo1 (shugoshin 1): (TS17, knock-in reporter) PMID:28465207
- Crebbp (CREB binding protein): (TS17, immunohistochemistry) PMID:17467007
- Cdh1 (cadherin 1): (TS17, immunohistochemistry) PMID:17140559; (TS17, immunohistochemistry) PMID:24307298; 2 more
- Fzd1 (frizzled class receptor 1): (TS17, RNA in situ) PMID:10559494
- Smarcad1 (SNF2 related chromatin remodeling ATPase with DExD box 1): (TS16, knock-in reporter) PMID:1489724; (TS16, RNA in situ) PMID:1489724
- Sox2 (SRY (sex determining region Y)-box 2): (TS17, RNA in situ) PMID:11714669; (TS17, RNA in situ) PMID:15618518; 2 more
- Zbtb8b (zinc finger and BTB domain containing 8b): (TS17, RNA in situ) PMID:15618518
- Arpc2 (actin related protein 2/3 complex, subunit 2): (TS17, immunohistochemistry) PMID:22021442
- Cdkn1c (cyclin dependent kinase inhibitor 1C): (TS17, RNA in situ) PMID:10446277
- Spred2 (sprouty-related EVH1 domain containing 2): (TS17, knock-in reporter) PMID:20882678
- Tfap2a (transcription factor AP-2, alpha): (TS17, RNA in situ) PMID:15618518; (TS17, immunohistochemistry) PMID:24307298; 1 more
- Smad2 (SMAD family member 2): (TS17, immunohistochemistry) PMID:12799085
- Sall1 (spalt like transcription factor 1): (TS17, RNA in situ) PMID:11404093
- Myh10 (myosin, heavy polypeptide 10, non-muscle): (TS17, immunohistochemistry) PMID:36008362; (TS17, immunohistochemistry) PMID:22021442
- Pdgfra (platelet derived growth factor receptor, alpha polypeptide): (TS17, immunohistochemistry) PMID:9199674; (TS17, RNA in situ) PMID:1451656
- Dkk2 (dickkopf WNT signaling pathway inhibitor 2): (TS17, RNA in situ) PMID:15053977
- Gad1 (glutamate decarboxylase 1): (TS17, immunohistochemistry) PMID:17969168
- Atf4 (activating transcription factor 4): (TS17, immunohistochemistry) PMID:21044701
- Acvr1 (activin A receptor, type 1): (TS16, immunohistochemistry) PMID:10704880
- Nsun5 (NOL1/NOP2/Sun domain family, member 5): (TS17, RNA in situ) PMID:23816522
- Wnt8a (WNT family member 8A): (TS17, RNA in situ) PMID:15053977
- Notch2 (notch 2): (TS17, RNA in situ) PMID:8645602
- Kmt2c (lysine (K)-specific methyltransferase 2C): (TS16, RNA in situ) PMID:16459028; (TS17, RNA in situ) PMID:16459028
- Wnt7a (WNT family member 7A): (TS16, RNA in situ) PMID:15053977
- Cryba1 (crystallin, beta A1): (TS17, RT-PCR) PMID:17213798
- Foxe3 (forkhead box E3): (TS16, RNA in situ) PMID:18489003; (TS17, RNA in situ) PMID:11714669; 2 more
- Ctnnb1 (catenin beta 1): (TS17, immunohistochemistry) PMID:22021442; (TS17, immunohistochemistry) PMID:36008362
- Snai2 (snail family zinc finger 2): (TS16, knock-in reporter) PMID:9659933
- Pax6 (paired box 6): (TS17, immunohistochemistry) PMID:16024294; (TS17, immunohistochemistry) PMID:25184676; 11 more
- Lamb1 (laminin B1): (TS17, RNA in situ) PMID:1725162; (TS16, RNA in situ) PMID:1725162
- Dkk3 (dickkopf WNT signaling pathway inhibitor 3): (TS17, RNA in situ) PMID:15053977
- Gja1 (gap junction protein, alpha 1): (TS16, immunohistochemistry) PMID:1315676; (TS17, immunohistochemistry) PMID:1315676; 1 more
- Plpp3 (phospholipid phosphatase 3): (TS17, knock-in reporter) PMID:19123136
- Rac1 (Rac family small GTPase 1): (TS17, immunohistochemistry) PMID:22021442
- Ccnt2 (cyclin T2): (TS17, RT-PCR) PMID:17213798
- Caprin1 (cell cycle associated protein 1): (TS17, immunohistochemistry) PMID:26177727
- Wnt5b (WNT family member 5B): (TS17, RNA in situ) PMID:15053977
- Cryab (crystallin, alpha B): (TS17, RNA in situ) PMID:8875078
- Rbp1 (retinol binding protein 1, cellular): (TS17, RNA in situ) PMID:1966045
- Nfat5 (nuclear factor of activated T cells 5): (TS17, immunohistochemistry) PMID:11934689
- Crim1 (cysteine rich transmembrane BMP regulator 1): (TS17, RNA in situ) PMID:10842084
- Stat3 (signal transducer and activator of transcription 3): (TS17, western) PMID:15366002; (TS17, immunohistochemistry) PMID:15366002
- Ate1 (arginyltransferase 1): (TS17, RNA in situ) PMID:12098698
- Wnt5a (WNT family member 5A): (TS17, RNA in situ) PMID:15053977
- Daam1 (dishevelled associated activator of morphogenesis 1): (TS17, RNA in situ) PMID:15533824
- Aldh1a3 (aldehyde dehydrogenase family 1, subfamily A3): (TS17, RNA in situ) PMID:10906479; (TS16, RNA in situ) PMID:11044606; 2 more
- Sox1 (SRY (sex determining region Y)-box 1): (TS17, RNA in situ) PMID:12923295
- Rdh5 (retinol dehydrogenase 5): (TS16, RNA in situ) PMID:9539749
- Caprin2 (caprin family member 2): (TS17, immunohistochemistry) PMID:26177727
- Dkk1 (dickkopf WNT signaling pathway inhibitor 1): (TS17, RNA in situ) PMID:15053977
- Rap1a (Rap1a member of RAS oncogene family): (TS17, immunohistochemistry) PMID:26212757
- Hmx1 (H6 homeobox 1): (TS17, RNA in situ) PMID:15618518; (TS17, RNA in situ) PMID:11091080
- Dtna (dystrobrevin alpha): (TS17, immunohistochemistry) PMID:15261837
- Mab21l1 (mab-21-like 1): (TS17, RNA in situ) PMID:10349626; (TS16, RNA in situ) PMID:18489003
- Igf2bp1 (insulin-like growth factor 2 mRNA binding protein 1): (TS17, RT-PCR) PMID:17213798
- Dach1 (dachshund family transcription factor 1): (TS17, immunohistochemistry) PMID:16024294
- Nsun6 (NOL1/NOP2/Sun domain family member 6): (TS17, RNA in situ) PMID:23816522
